Organism: Mus musculus
Source: miEAA, GO Annotations indirect mature

microRNAs (7):
- mmu-miR-124-5p
- mmu-miR-24-3p
- mmu-miR-291a-3p
- mmu-miR-294-5p
- mmu-miR-295-5p
- mmu-miR-470-5p
- mmu-miR-7a-5p

microRNA set: regulation of asymmetric cell division (GO:0009786)
